regulation of gene expression
Gallus gallus, Gene Ontology annotations

Any process that modulates the frequency, rate or extent of gene expression. Gene expression is the process in which a gene's coding sequence is converted into a mature gene product (protein or RNA).

Identifier: GO:0010468
Parent terms: is a regulation of macromolecule biosynthetic process
Regulates: regulates gene expression
Child terms with annotated genes: regulation of cytokine production (306); regulation of production of molecular mediator of immune response (56); regulation of DNA-templated transcription (1949); post-transcriptional regulation of gene expression (464); positive regulation of gene expression (522); negative regulation of gene expression (693); signal transduction involved in regulation of gene expression (3); regulation of heterochromatin formation (7); circadian regulation of gene expression (43); epigenetic regulation of gene expression (153); regulation of RNA splicing (107); regulation of post-transcriptional gene silencing (15); regulation of gene silencing by regulatory ncRNA (18); regulation of mRNA catabolic process (128); regulation of mitochondrial gene expression (21); regulation of oxytocin production (1); negative regulation of transcription initiation-coupled chromatin remodeling (2); regulation of protein maturation (17); regulation of rRNA processing (12); regulation of tRNA processing (1)
Aspect: biological process
Further genes annotated only to more specific terms: 2775
Evidence codes: IBA biological aspect of ancestor; IEA electronic annotation; IMP mutant phenotype; ISS sequence or structural similarity; TAS traceable author statement

Genes annotated directly (5):
- MYB (MYB proto-oncogene, transcription factor): involved in, TAS PMID:17822556; IEA
- SHH (sonic hedgehog): involved in, IMP PMID:11336495; IBA
- LHX1 (LIM homeobox 1): involved in, ISS
- FGF8 (fibroblast growth factor 8): involved in, IMP PMID:8674413
- TBX5 (T-box 5): involved in, IMP PMID:12736216

Genes annotated directly: involved in, IBA (28):
ADNP2, C1D, CGGBP1, CHD6, CHD7, CRIP2, DHH, HMG20A, HNRNPDL, IHH, JARID2, KDM4A, KDM4B, KDM4C, LOC107049095, LOC112530071, LOC428250, NFKBIZ, PLAGL1, PRDM12, PRDM15, PRDM6, TARDBP, TOB2, TRIM58,
UNCX, YBX1, YBX3

Genes annotated directly: involved in, IEA (112):
EIF1 MYOD1 KDM8 KAT2A A0A8V0ZQH1 TET2 FOXP1 MC1R MARF1 AFF3 A0A8V1A2Z2 CDK6 TNRC6C MYBL1 ATP1B1 HIF1A EIF1B ACVR1B DNMT3A A0A8V0XAB0 VHL ATM TSHZ2 GNB3 EXOSC3
STOX1 PAPD4 ZNF512B MET A0A8V0X4X8 PHOX2B TXK KAT2B RORBL A0A8V0X4Y2 NARFL A0A8V0YYM3 GLI1 TTC21B TROVE2 MDFIC2 KMT2E DNMT3B LOC423693 TSHZ1 CBX3 JAG1 DOT1L CD40 A0A8V0YYW8
LOC121107540 GLI2 PIAS4 PTPRC ZNF302 EXOSC10 A0A8V0XVE9 RBM23 POU1F1 TSHZ3 HMGA1 PCGF5 TET1 ZBTB32 A0A8V0XHD3 A0A8V0YP46 ABL1 TRIM32 ZC3H12A PDGFB METTL23 CBX1 A0A8V1AA19 NELL1 A0A8V1A9C1
GLI3 TARBP2 PKP3 UPF1 USP16 PROX1 A0A8V0YCN8 ROCK1 TFDP1 ASH2L AFF4 CUL3 PASD1 SAV1 LOC769660 MDFIC ZNF142 ZNF512 RORA RORC BEND6 TET3 RORB NIPBLZ NR1D1
AHR1A NIPBL IGF1 CDH1 JMJD4 HMGA2 SNIP1 HNRNPU TFDP2 PSEN1 SRPK2 CBX5

Genes annotated directly: involved in, IBA; IEA (6):
ADNP CRIP1 HNRNPAB HNRNPD MURC SETD2

Shown not to apply (1):
- TGFBR2 (transforming growth factor beta receptor 2)
